Relations of Homo sapiens HLCS in curated interaction databases, through Pathway Commons

HLCS interacts with ACACB (IntAct/BioGRID) [PMID 20085763]; ANKRD29 (IntAct/BioGRID) [PMID 32296183]; BRD1 (BioGRID) [PMID 31753913]; CALM1 (BioGRID) [PMID 33961781]; CALM2 (BioGRID) [PMID 33961781]; CALM3 (BioGRID) [PMID 33961781]; CATSPERD (IntAct/BioGRID) [PMID 28514442, 33961781]; CCNF (BioGRID) [PMID 36114006]; CD63 (BioGRID) [PMID 33961781]; CDKN3 (IntAct/BioGRID) [PMID 28330616]; DCTN4 (BioGRID) [PMID 28718761]; DDX52 (IntAct/BioGRID) [PMID 21988832]; DUSP15 (IntAct/BioGRID) [PMID 28330616]; DUSP22 (IntAct/BioGRID) [PMID 28330616]; DYNC1I1 (BioGRID) [PMID 28718761]; FHIP1A (IntAct) [PMID 34882091]; FHIP2A (IntAct) [PMID 34882091]; FHIP2B (IntAct) [PMID 34882091]; HOOK2 (IntAct) [PMID 34882091]; HOOK3 (BioGRID) [PMID 28718761]; KRTAP5-9 (IntAct/BioGRID) [PMID 32296183]; MED19 (IntAct/BioGRID) [PMID 32296183]; MYH7B (IntAct/BioGRID) [PMID 30021884]; NAA40 (BioGRID) [PMID 33916271]; NPM1 (BioGRID) [PMID 34079125].
HLCS interacts with NR2C2 (BioGRID) [PMID 30463901]; POT1 (IntAct/BioGRID) [PMID 21044950]; PTP4A1 (IntAct/BioGRID) [PMID 28330616]; QKI (IntAct) [PMID 35914814]; RAB9A (IntAct/BioGRID) [PMID 29568061]; RARA (BioGRID) [PMID 34079125]; SARS2 (IntAct) [PMID 35914814]; SNX27 (IntAct/BioGRID) [PMID 21988832]; SPATA46 (IntAct/BioGRID) [PMID 26186194, 28514442, 32296183, 33961781]; TBC1D20 (IntAct/BioGRID) [PMID 28514442, 33961781]; THOC2 (IntAct/BioGRID) [PMID 30021884]; TMC7 (IntAct/BioGRID) [PMID 28514442, 33961781]; TRIM37 (BioGRID) [PMID 32908313]; TXNDC15 (IntAct) [PMID 35914814]; VIRMA (BioGRID) [PMID 29507755].